GO term: metaphase/anaphase transition of mitotic cell cycle
Species: Aspergillus nidulans FGSC A4
Database: Gene Ontology annotations
Description: The cell cycle process in which a cell progresses from metaphase to anaphase during mitosis, triggered by the activation of the anaphase promoting complex by Cdc20/Sleepy homolog which results in the degradation of Securin.
Identifier: GO:0007091
Synonyms: metaphase/anaphase transition by anaphase-promoting complex-dependent proteasomal ubiquitin-dependent protein catabolic process; mitotic metaphase/anaphase transition
Parent terms: is a mitotic cell cycle phase transition; is a metaphase/anaphase transition of cell cycle
Aspect: biological process
Evidence codes: IBA biological aspect of ancestor

Genes annotated directly (3):
- ANIA_10258 (anaphase promoting complex subunit 2): involved in, IBA
- bimA: involved in, IBA
- bimE: involved in, IBA
